HP_HYPOAUTOFLUORESCENT_MACULAR_LESION
Homo sapiens, MSigDB 2026.2.Hs, Human Phenotype Ontology

Hypoautofluorescent macular lesion. Decreased amount of autofluorescence in the macula as ascertained by fundus autofluorescence imaging. [PMID:27847630]

Exact source: HP:0030632

Members (5):
CFH, CFI, EFEMP1, RPGR, UBAP1L
